Organism: Mus musculus
Source: Mouse Genome Informatics, Mammalian Phenotype annotations of single-gene genotypes

Genes whose perturbation gives this phenotype (18):
- Ap5z1 (adaptor-related protein complex 5, zeta 1 subunit): Ap5z1<tm1(KOMP)Wtsi>/Ap5z1<tm1(KOMP)Wtsi> PMID:30930081
- aspb: aspb/aspb
- Csf1r (colony stimulating factor 1 receptor): Csf1r<tm1Ers>/Csf1r<+> PMID:25497733
- Dock3 (dedicator of cyto-kinesis 3): Dock3<tm1Dasc>/Dock3<tm1Dasc> PMID:19129390
- Dst (dystonin): Dst<Gt(E182H05)Wrst>/Dst<Gt(E182H05)Wrst> PMID:27693510; Dst<dt-23Rbrc>/Dst<dt-23Rbrc> PMID:27693510
- Epg5 (ectopic P-granules 5 autophagy tethering factor): Epg5<tm1Ygz>/Epg5<tm1Ygz> PMID:23479740
- Fuca1 (fucosidase, alpha-L- 1, tissue): Fuca1<tm1Tlub>/Fuca1<tm1Tlub> PMID:27491075
- Galc (galactosylceramidase): Galc<twi>/Galc<twi> PMID:12270695
- Gnptab (N-acetylglucosamine-1-phosphate transferase, alpha and beta subunits): Gnptab<nym>/Gnptab<nym> PMID:25107912
- Matr3 (matrin 3): Matr3<em1Tcp>/Matr3<em1Tcp> PMID:33082323
- Mtcl1 (microtubule crosslinking factor 1): Mtcl1<Gt(AT0556)Wtsi>/Mtcl1<Gt(AT0556)Wtsi> PMID:28283581
- Ndufs4 (NADH:ubiquinone oxidoreductase core subunit S4): Ndufs4<tm1.1Rpa>/Ndufs4<tm1.1Rpa> PMID:20534480
- Npc1 (NPC intracellular cholesterol transporter 1): Npc1<tm1.1Dso>/Npc1<tm1.1Dso> PMID:26019327
- Pla2g6 (phospholipase A2, group VI): Pla2g6<tm1Tsu>/Pla2g6<tm1Tsu> PMID:21813701
- Plp1 (proteolipid protein (myelin) 1): Plp1<tm1Wst>/Plp1<tm1Wst> PMID:11746780; Plp1<tm1Kan>/Y PMID:9010205; Plp1<tm1Kan>/Y PMID:28836307; 4 more
- Psap (prosaposin): Psap<tm1Suz>/Psap<tm1Suz> PMID:9678511; Psap<tm3.1Ggb>/Psap<tm3.1Ggb> PMID:20015957; Psap<tm2.1Juma>/Psap<tm2.1Juma> PMID:20175216; 1 more
- Pycr2 (pyrroline-5-carboxylate reductase family, member 2): Pycr2<tm1.1Brre>/Pycr2<tm1.1Brre> PMID:32330411
- Tecpr2 (tectonin beta-propeller repeat containing 2): Tecpr2<em1Wei>/Tecpr2<em1Wei> PMID:33218264

Phenotype: axonal spheroids
focal 10-50 micron diameter swellings of axons, which are sometimes, but not always, terminal endbulbs, and are filled with disorganized neurofilaments, tubules, organelles or multi-lamellar inclusions
Identifier: MP:0010047
Synonyms: axonal beading; axonal beads; beaded axons
Parent terms: is a axon degeneration
